Organism: Canis lupus familiaris
Source: Gene Ontology annotations
Aspect: molecular function
Evidence codes: IBA biological aspect of ancestor; IEA electronic annotation

Genes annotated directly: enables, IBA; IEA (4):
DKK1 DKKL1 DKK4 DKK2

Genes annotated directly: enables, IEA (5):
BMP4 DKK3 NEO1 TFR2 WNT3A

GO term: co-receptor binding
Binding to a coreceptor. A coreceptor acts in cooperation with a primary receptor to transmit a signal within the cell.
Identifier: GO:0039706
Parent terms: is a protein binding
